# UM-UC-1

Organism: Homo sapiens
Source: Enrichr library DepMap CRISPR GeneDependency CellLines 2023
Set type: genes whose CRISPR knockout reduces the fitness of a cancer cell line
Resource: https://depmap.org/

Genes (577):
AARS2, AASDHPPT, ACACA, ACAD9, ADAT3, AIFM1, AKIRIN1, AMY2A, ANKRD49, ANKRD52, APEX2, AQP7, ARF1, ARHGAP11A, ARHGAP5, ARHGEF7, ARID1A, ARID2, ARMC5, ARPC2, ASCC3, ATP23, ATP5ME, ATP5MG, ATP5PO,
ATPAF2, AURKAIP1, B3GALT6, B3GAT3, BAP1, BCS1L, BIRC2, BLM, BOLA3, BRAT1, BRD2, BRIP1, BRMS1, BSN, BTAF1, C1QBP, C2orf68, CACNB3, CACYBP, CAPRIN1, CARM1, CARS2, CASC3, CBFB, CCDC137,
CCDC22, CCDC6, CCDC93, CCNC, CD151, CD276, CDC25A, CDC42SE1, CDIN1, CDK6, CENPX, CEP135, CEP55, CEP85, CEPT1, CHP1, CIMIP2A, CIRSR, CKS2, CMIP, CNOT11, CNOT7, CNOT9, COA3, COA5,
COA6, COA7, COG4, COG5, COMMD3, COMMD6, COQ2, COQ3, COX10, COX11, COX15, COX19, COX4I1, COX5B, COX6B1, COX6C, CPSF7, CTC1, CTDNEP1, CXXC1, CYC1, DARS2, DAXX, DDX28, DEFB129,
DET1, DHX30, DICER1, DMAC1, DNAJA1, DNAJB11, DNAJB6, DOLPP1, DPH1, DPH2, DPH5, DPH6, DPM1, DPM2, DPM3, DRAP1, DROSHA, EARS2, ECSIT, EDC4, EFR3A, EHMT2, EIF3K, EIF3L, EIF5B,
EMC1, EMC6, ENO1, EP300, EPOP, ERAL1, ESRP1, EXT1, EXT2, EXTL3, FAAP100, FAAP24, FAF2, FAM120A, FAM168A, FAM25A, FAM50A, FAM89B, FANCE, FANCF, FANCI, FANCM, FARS2, FASN, FASTKD5,
FBXO11, FGFR2, FLII, FOSL1, FOXO3B, FOXRED1, GADD45GIP1, GATB, GATC, GEN1, GET1, GET4, GFM2, GGN, GGNBP2, GLI4, GLRX5, GNAQ, GOLGA6B, GOLGA8R, GPATCH1, GRHL2, GRSF1, GSDMD, GTPBP10,
GTPBP8, GUCA2A, H2BC18, H3-3B, HARS2, HAT1, HEATR3, HEXIM1, HLA-DMA, HNRNPA1, HNRNPUL2, HOXC10, HSBP1, HSD17B10, HSPA13, HSPA14, HUS1, IBA57, ICE2, IER3, IER3IP1, IGF1R, IL17D, ILK, INHBE,
INTS10, INTS15, IQGAP1, IRF2, IRF2BP2, IRS2, ISCA1, ISYNA1, ITGA3, ITGB1, JAG1, JMJD6, KATNB1, KCNK7, KCTD10, KDM8, KHDC4, KIAA2013, KIF14, KIF15, KIF18B, KIF22, KIF2C, KIFBP, KLF10,
KLF16, KLF5, KLHDC8A, KRAS, KRTAP4-3, KRTAP4-5, KRTAP5-1, LACTB, LAMTOR4, LARS2, LCE3A, LCMT1, LEMD2, LEMD3, LGALS9B, LRRC37A2, LRRC37A3, LSM1, LSM12, LST1, MAEA, MAP3K11, MAPRE1, MARCHF9, MARK2,
MBTD1, MCMBP, MDC1, MECR, MED15, MED16, MED19, MED24, METTL1, METTL17, METTL23, MEX3A, MINDY2, MIOS, MIX23, MON2, MORC2, MPHOSPH8, MPRIP, MRE11, MRM3, MRPL12, MRPL14, MRPL15, MRPL16,
MRPL17, MRPL18, MRPL19, MRPL2, MRPL20, MRPL22, MRPL23, MRPL24, MRPL28, MRPL3, MRPL40, MRPL44, MRPL46, MRPL47, MRPL48, MRPL58, MRPS18B, MRPS2, MRPS25, MRPS27, MRPS28, MRPS30, MRPS31, MRPS35, MRPS6,
MRPS7, MRPS9, MSL2, MT1G, MT2A, MTERF3, MTFMT, MTIF2, MTRF1L, MYBL2, MYO15A, MYO9B, MZT2A, MZT2B, NACA2, NAF1, NCOA5, NDST1, NDUFA1, NDUFA10, NDUFA13, NDUFA2, NDUFA6, NDUFA8, NDUFAF3,
NDUFAF4, NDUFAF5, NDUFAF6, NDUFAF7, NDUFB11, NDUFB4, NDUFB5, NDUFB6, NDUFB8, NDUFC1, NDUFS1, NDUFS2, NDUFS3, NDUFS7, NDUFV1, NDUFV2, NEO1, NFKBIA, NFRKB, NFU1, NFYA, NIPBL, NISCH, NKAPD1, NOA1,
NR2C2AP, NSMCE1, NSUN4, NUBPL, NUDT16L1, NUP188, ONECUT3, OR10H2, OR1D5, OR4C46, OR4N2, OR7G2, ORC3, OST4, OXSM, PABIR1, PAGR1, PAK2, PARP1, PARS2, PAXIP1, PBRM1, PC, PCM1, PCMTD1,
PDCD5, PDCL3, PDSS1, PDXDC1, PET117, PIGS, PIK3CA, PITRM1, PMM2, POLG, POLG2, POLR1G, POLR3D, POM121, POT1, PPA2, PPIH, PPL, PPP6C, PPP6R3, PRCC, PRKRIP1, PRORP, PTBP1, PTCD1,
PTK2, PTMS, PXN, PYURF, QPCTL, QRSL1, RAB13, RAB21, RAB3GAP2, RAB6A, RAB7A, RAD54L2, RANBP1, RARS2, RASA4, RBM10, RBM18, RCC1L, RCN1, RCOR1, RELA, RER1, REXO2, RGP1, RHOF,
RMI2, RMND1, RNASEH2A, RNASEH2C, RNF149, RNF168, RNF31, RNF40, RPP25L, RPRD1B, RPUSD3, RPUSD4, RRAGA, RRAGC, RTN4IP1, RTRAF, RTTN, SCAF11, SCARF1, SCNM1, SCO1, SCYL1, SDF2L1, SELENOI, SELENOW,
SERF2, SETD2, SETDB1, SETX, SHOC2, SLC25A22, SLC35A2, SLC35A3, SLC35B2, SLC39A10, SLIRP, SMIM7, SNAP29, SNRNP48, SOX7, SPAG5, SRSF9, SSBP1, SSBP3, STAG2, STEEP1, STN1, STT3A, STX4, STXBP3,
SUPT3H, SUZ12, TACC3, TADA1, TADA2A, TAF1D, TAFAZZIN, TARBP2, TASOR2, TCERG1, TEAD1, TEDC2, TEFM, TEKT2, TEN1, TFAP4, TFB1M, TGFBRAP1, THOC6, THRAP3, TIMMDC1, TIPRL, TMEM127, TMEM165, TMEM167A,
TMEM216, TMEM41B, TMEM80, TNPO1, TOX4, TP63, TPRKB, TRA2A, TRAF2, TRIM28, TRIM43, TRIP13, TRIT1, TRMT61A, TRUB2, TSC1, TSC22D2, TSEN34, TSR3, TUBB4B, TUBD1, TUBE1, TUFM, TWF2, TWNK,
UBA6, UBE2T, UBE2V1, UBE2Z, UBR5, UCHL5, UFL1, UGCG, UNC50, UQCC3, UQCR10, UQCRB, UQCRQ, USE1, USP17L13, USP34, VMA21, VOPP1, VPS16, VPS29, VPS35L, VPS36, VPS39, VPS45, VPS4A,
VPS4B, VPS52, VPS54, VTA1, VTI1B, WARS2, WASHC2C, WASHC5, WDR26, WDR48, WDR73, WRN, WWP2, WWTR1, XRCC2, YEATS2, YPEL1, ZFP36L1, ZFP36L2, ZNF143, ZNF181, ZNF273, ZNF511, ZNF638, ZNF658,
ZNRD2, ZRANB2
